Organism: Homo sapiens
Source: ChEA3 tissue library, endocrine glands
Content: genes co-expressed with the factor in samples of this tissue

Co-expressed genes (300):
ZNF670, ZNF35, TRMT61A, TOR1B, ETF1, ZSCAN20, KPNA4, SLC35A2, CCNT1, CDK5R1, RNF114, NEMP1, PPP2R2A, ELL, FASTKD5, ADNP2, ALKBH1, CELF1, ARL5B, PI4K2A, MAFG, DOHH, PPP1R15A, M6PR, QSOX2,
ZNF878, CWC22, DLX2, ZNF473, RLF, SLC3A2, LCORL, SEC61A2, GEM, MXD1, NXT2, ILRUN, ZNF654, MAPRE1, MTND5P26, ELK1, DDX20, TMEM38B, USP36, CBL, PPP1R15B, TXLNG, B3GNT5, GAS2L3, HNRNPK,
MED1, ATG3, YBX1, NEU1, NUP58, TAF5, NUP153, RBM12, NFIL3, E2F1, CLCF1, ZSWIM4, LSMEM1, RP11-18B3.2, ZNF281, GPR3, SRFBP1, HEXB, NFYA, RCOR1, PLEKHF2, TNPO2, CDK2, TLCD3A, ADCY10,
SIRT1, RBM27, MTND4P32, TUFT1, KYAT1, SCML1, CTD-2540L5.9, CHD1, ZBTB34, MYSM1, ELF4, PPT1, TAF4, PNRC2, THAP1, TNFSF9, RELT, POLR3D, RAD54L, ZBTB21, ZFYVE1, PEA15, CABLES2, MMGT1, ERF,
ZBTB11, LIN54, URB2, HMGB1P14, CBX5P1, KLHL15, RBM15, OCLM, MFAP3, VPS18, KIF24, C4orf46, AGFG1, NUFIP2, LIG4, KCTD7, USPL1, SMCR8, LAMP2, ZNF695, TEX10, TET3, PLD6, ENTPD7, TAF9,
ATAD2, KLHL26, RPRD1B, PUM1, PVR, FEM1C, DYRK3, ULBP3, AL365181.1, LRRC8E, ODC1, SCYL2, ARL8B, RP11-575G13.2, ZNF322P1, GPR176, EIF5, COX6A1P2, SOCS4, WDR49, MARK2P8, CCDC93, ZNF207, DIAPH3, ZNF787,
TFAP2E, ZNF887P, ATG14, MEX3C, GBA1, RRN3, RP11-737O24.3, SRP72P2, TMEM201, TOP3A, HIF1A, RFLNB, UBTD2, FOXD1, SLBP, YTHDF2, E2F3, CH507-236L23.2, CH507-338C24.2, MIPEPP1, RAB8B, USP12, YES1, MAP3K19, LRTM3,
FAM53C, RP11-392O18.2, GLA, TAF4B, RAD18, PRNP, YWHAG, IQCJ-SCHIP1, HASPIN, DRC2, MAGEA2, UBXN7, KTI12, SNAPC1, RFK, SLC7A5P1, AC006486.9, DNA2, ADAM11, MAD2L2, MAGEA3, RPL21P121, UBR4, LYPD1, MBD1,
GNG12, PPTC7, CD164, RBM24, ZNF367, AC002075.3, SGPP1, PPRC1, CDKN2AIP, YOD1, HACD2, ZNF317, SLC19A2, NOC3L, NOC2L, CTBP2P8, OVGP1, RP11-393I2.2, NCS1, SPRTN, UBQLN1, TMBIM6, RP11-767N6.2, ATP6V0E1, GAD2,
TGIF2-RAB5IF, MOB1A, ADAM21, AKIRIN1, ATXN1L, FOXN2, RASAL2, DNTTIP2, RP11-536L3.4, CAVIN1, MTCYBP32, KCTD5, GNA13, SAMD8, CCNT2, CREBRF, CDC25A, RP11-45M22.4, SNX8, SDCBP, GPC5, TXNDC16, YTHDF1, EAF1, DTL,
RRAGC, RPL7AP65, RP11-529H22.1, SHOX2, ZBTB6, ZSWIM6, PAQR3, SQSTM1, MTATP6P19, MIMS1, PPM1AP1, LGALS8, GAPVD1, SNAI1, AOC2, KLF10, NFKBIB, MEX3B, DDX27, TCF24, SACK1G, ATP6V1B2, SEC24A, CLDND1, CDC23,
RP4-814D15.1, FTH1P15, ZNF324, PNRC2P1, ZNF441, CLTC, PHLDA2, TBC1D22B, UCN2, LATS2, RYBP, ULBP2, ZNF433, COX10, VPS26C, CTU1, TSC22D2, ADAM20, MPP3, VCPKMT, EIF5A2, MAGEA2B, ARL13B, KCNE5, EPG5

Transcription factor: PLAGL2 (PLAG1 like zinc finger 2)
